# maintenance of transcriptional fidelity during transcription elongation by RNA polymerase II

Organism: Macaca mulatta
Source: Gene Ontology annotations
Aspect: biological process
Evidence codes: IBA biological aspect of ancestor

Suppression of the occurrence of transcriptional errors, such as substitutions and/or insertions of nucleotides that do not correctly match the template base, during the process of transcription elongation from an RNA polymerase II promoter.

Genes annotated directly (1):
- POLR2I (RNA polymerase II subunit I): involved in, IBA

Identifier: GO:0001193
Synonyms: maintenance of transcriptional fidelity during DNA-dependent transcription elongation from RNA polymerase II promoter; maintenance of transcriptional fidelity during DNA-templated transcription elongation from RNA polymerase II promoter
Parent terms: is a maintenance of transcriptional fidelity during transcription elongation; part of transcription elongation by RNA polymerase II
